TIGD1 (tigger transposable element derived 1)
Homo sapiens, ChEA3 tissue library, osteoblast

Content: genes co-expressed with the factor in samples of this tissue

Co-expressed genes (300):
POU5F2, LHFPL5, AC000367.1, AP000769.1, ZNF442, RP11-453N18.1, RP11-484L7.2, DELEC1, SMG1P3, GCSAML, ANKRD36C, AP3B2, SLC1A6, RP11-176H8.1, VNN3P, AC005086.3, TTC34, KIAA0825, SHOC1, PLCG2, MAPK9, CTB-159G17.4, SMG1P1, RP11-320P11.1, DIP2C-AS1,
SLC25A47P1, PHB1P2, GPR137C, HSBP1P1, ELOBP4, CTD-2008O4.1, HLA-DPB2, H4C4, RP11-277I20.2, RP4-777G9.1, RIMBP3C, RAB37, HLA-Z, ICA1L, AC092881.1, KCNJ13, CHCHD4P5, DNAH7, RP11-410C4.2, STON2, RP1-102G20.4, RP11-9J18.1, ZNF717, RP11-3K24.3, ILF2P1,
NFU1P2, ZNF460, TRAPPC2P2, H1-5, TRAPPC3L, RP11-272L13.4, OMG, ZNF490, B3GAT1, H2AC21, RPS4XP5, TCP11L2, SNRPGP18, MTRNR2L10, AC004945.1, DYNAP, TAS2R9, ZBTB20, UHRF2P1, RPS3AP42, AP000857.2, RP11-81B10.2, RTL1, H4C5, RPS16P5,
HSPD1P11, CYP46A1, ZNF451, H1-4, PRR13P1, MARK2P8, OR3D1P, RP1-27C22.1, RPS26P5, AC083875.2, RP11-384L8.2, TMEM14EP, TBL1XR1, ANKRD20A19P, ANKRD30BL, TAS2R30, ADGB, RP11-170N16.2, RP11-5N19.3, AC007327.6, RPL36AP48, GDAP2, RP11-21M7.2, ANKRD36, EIF4E2P1,
H2BC3, BMS1P22, RP11-393I2.2, RP11-317B17.4, BAZ2B, APOBEC4, RP1-34B20.21, GPR22, PPEF2, H4C16, AL358113.1, HMGB1P23, H4C2, HIPK3, H2AC4, KLHL24, AC093084.1, H4C6, DAOA, RP11-666A8.11, ZNF805, AC016549.1, CTB-20D2.1, KLHL11, NIP7P3,
NXNL2, H2AC20, OFD1P17, PCDHGB8P, ZBED6, SPATA31G1, RP11-673D15.7, B4GALNT2, SNX2P2, RSU1P3, DUTP7, TECRL, ADAM32, ATL3, RP11-226E21.4, GGNBP1, RPL18P10, CSPG4P11, H4C3, SERPINA10, H2AC15, RP11-420B22.2, RALGAPA1P1, AC004076.9, SLCO4C1,
RP13-461N9.2, APLF, H2BC13, FAM204CP, DYNC2H1, MS4A6A, MTRNR2L13, ANKRD44, CIAO2AP1, TBC1D32, RP11-157K17.5, KATNBL1P2, IL7, RP11-201O14.1, MTRNR2L1, KANSL1L, PRDM5, SUMO2P14, RP11-454F8.2, ZNF652, ARHGAP15, ZNF557, POMK, ZNF141, RP11-532F6.2,
RP11-1J11.1, GTF2IP7, LRIG2, VPS13C, CCDC171, RP11-144O23.22, USH2A, OR7E2P, FMO3, RP4-728D4.3, RP11-124L9.1, H2AC17, RP11-19G24.2, MKRN5P, H2BC15, RP11-646I6.3, TRAJ5, RP11-467I20.4, OR7E13P, H2BC10, TNPO1P1, RP11-795J1.2, CTC-527H23.1, CCDC7, PLLP,
IPO8P1, RP11-430H12.2, H2AC12, CATSPERT, RP11-2J18.1, RP11-8L18.3, ANKRD36B, AC074375.1, RP11-162A12.3, LINGO3, PPP1R17, ERVFRD-1, MTRNR2L8, EVI2A, ANAPC10P1, FAM133CP, PCNAP1, MTRNR2L12, RP11-272L13.2, NOTCH2NLA, RP11-211A18.1, ZNF808, RP3-453I5.2, BLID, CCDC144CP,
RPL21P23, DSE, KCND2, LECT2, BIRC6, RP11-43D4.2, RPL17P17, RP11-613M10.8, RP11-767L7.2, ANGPTL3, RP11-307N16.6, SFT2D2, GPR18, BRWD1, ATM, RP11-768G7.1, H2AC14, CFL1P3, MCM9, RP5-916O11.3, HNRNPA1P68, PSAPL1, FBXW7, BICC1, PTEN,
RP11-182I10.2, RP11-351O1.4, ZNF415P1, AC069063.2, RNF169, TOR1AIP2, ZNF121, AC096921.2, H2BC4, ANKAR, RP11-98J23.1, DST, ATP8A2P2, RP11-397P13.6, SPATA6L, RP11-475D10.5, TRIM17, PHF3, POU5F1P5, KRT18P12, RP11-680L20.1, RP11-180I4.1, OR12D3, EML2, COX6CP15,
ZSWIM1, BMS1P7, H2AC7, KRT18P31, TNRC6B, ERBIN, LARP4P, TBCAP2, RP11-673D15.8, ERVW-1, OR52D1, RP11-631M6.3, RP11-424M22.1, AC003989.4, SMIM5, LRBA, ASPA, RP11-193I22.2, COX6CP14, RIMKLBP2, ELOA3P, SHPRH, FCRL5, PCCA, HECA
